Organism: Mus musculus
Source: miEAA, miRTarBase mature

microRNAs (2):
- mmu-miR-190a-5p
- mmu-miR-19b-3p

microRNA set: Gpr155
